PMC10363146-41598 2023 38681 MOESM1 ESM.pdf-349-NEK5 NEK5
Homo sapiens, Enrichr library Rummagene kinases

Study: PMC10363146
Set type: gene sets mined from supplementary tables of open-access papers
Resource: https://rummagene.com/

Genes (25):
RAPGEF5, DCT, RIC8B, GEMIN4, PKD2L2, TAF5L, PABIR1, WAC, PGAP1, RFX8, MYADM, SMC5, NSRP1, RFX2, SPATA3, NUP85, SGK1, CHMP1B, POLR3D, PCDHGA1, DENND3, ARHGAP29, AGTR1, KCNAB1, ZNF507
